GO term: cerebellar cortex formation
Species: Rattus norvegicus
Database: Gene Ontology annotations
Description: The process that gives rise to the cerebellar cortex. This process pertains to the initial formation of a structure from unspecified parts. The cerebellar cortex is a thin mantle of gray matter that covers the surface of each cerebral hemisphere. It has a characteristic morphology with convolutions (gyri) and crevices (sulci) that have specific functions. Six layers of nerve cells and the nerve pathways that connect them comprise the cerebellar cortex. Together, these regions are responsible for the processes of conscious thought, perception, emotion and memory as well as advanced motor function.
Identifier: GO:0021697
Parent terms: is a anatomical structure formation involved in morphogenesis; part of cerebellar cortex morphogenesis
Child terms with annotated genes: cerebellar granular layer formation (13); cerebellar molecular layer formation (1); cerebellar Purkinje cell layer formation (21)
Aspect: biological process
Evidence codes: ISO sequence orthology

Genes annotated directly (3):
- Cdk5 (cyclin-dependent kinase 5): acts upstream of or within, ISO
- Map2k1 (mitogen activated protein kinase kinase 1): acts upstream of or within, ISO
- Ptpn11 (protein tyrosine phosphatase, non-receptor type 11): acts upstream of or within, ISO

Further genes annotated to more specific terms (33):
Foxp2, Nfix, Prox1, Ulk1, Herc1, Ccdc134, Rora, Ttc21b, Cacna1a, Kndc1, Top2a, Nrxn1, Atxn2, Gba1, Whrn, Faim2, Cend1, Agtpbp1, Cbln1, Atp7a, Ttll1, Atp2b2, Dll1, Mtpn, Wnt7a,
Skor2, Ldb1, Grid2, Psap, Ophn1, Lhx5, Lhx1, Slc25a46
